Organism: Homo sapiens
Source: Gene Ontology annotations
Aspect: biological process
Evidence codes: IEA electronic annotation

Genes annotated directly: involved in, IEA (4):
CAT EDN1 SCGB1A1 TACR1

GO term: response to ozone
Any process that results in a change in state or activity of a cell or an organism (in terms of movement, secretion, enzyme production, gene expression, etc.) as a result of a ozone stimulus.
Identifier: GO:0010193
Parent terms: is a response to reactive oxygen species
